# Regulation of actin cytoskeleton

Organism: Gallus gallus
Source: miEAA, KEGG mature

microRNAs (3):
- gga-miR-130a-3p
- gga-miR-221-3p
- gga-miR-124a-3p
